Organism: Homo sapiens
Source: miEAA, NPInter mature

microRNAs (3):
hsa-miR-452-3p, hsa-miR-616-3p, hsa-miR-542-3p

microRNA set: NYNRIN
